positive regulation of IP-10 production (GO:0071660)
Mus musculus, miEAA, GO Annotations indirect mature

microRNAs (17):
mmu-miR-1187, mmu-miR-1198-5p, mmu-miR-1b-5p, mmu-miR-329-3p, mmu-miR-34b-5p, mmu-miR-362-3p, mmu-miR-466a-5p, mmu-miR-466d-5p, mmu-miR-466e-5p, mmu-miR-466f-3p, mmu-miR-466i-3p, mmu-miR-466i-5p, mmu-miR-466k, mmu-miR-466l-5p, mmu-miR-466p-5p, mmu-miR-467f, mmu-miR-511-3p
